Organism: Homo sapiens
Source: ChEA3 tissue library, lung
Content: genes co-expressed with the factor in samples of this tissue

Co-expressed genes (300):
ZNF43, ADGRD2, ZNF714, EFCAB5, ZNF681, GEMIN6, SEC22A, ZNF234, NOX5, CTC-281F24.3, ZNF28, TMEM116, ZNF738, ZNF814, CTD-2245F17.3, ZNF667, ZNF557, ZNF844, NMNAT1, ZNF544, AP005901.1, CEP43, ZNF835, GPR137C, ZNF556,
NLRP8, ZNF726, TRUB2, ANKRD30B, LYRM7, ZNF772, ZNF665, PSPN, ZNF702P, ZNF329, MRPS17P1, RP11-58E21.1, MTPAP, NRDE2, MRPL42, PTCD2, CHAF1B, SLC51A, ZNF850, MAPDA, NIBAN3, TMEM138, ZNF826P, ZNF500, ZNF568,
C19orf25, CEP135, SLC38A6, ZNF273, DMC1, ZNF321P, DHODH, ZBTB8B, ZNF543, ZNF506, ZNF675, OR7D2, CRACR2A, ZNF93, NANOG, TCF23, PCDH11Y, APELA, CYP1A2, DDX25, NUDT6, ZNF829, SNX29P2, TMEM192, EFCAB11,
ZNF713, ZNF419, TMEM266, ELOC, SLC25A45, ZNF788P, DDX50P1, SLC9A4, ZNF674, RHBG, ZNF432, PCDHA9, TSPYL3, ZNF429, C3orf70, USE1, ZNF813, MPLKIP, MYO15A, SLC60A2, ZNF571, SLC28A2, ZNF480, TRAPPC5, A1BG,
CACNG8, RP11-570L14.1, DTWD1, KIR3DX1, SLC24A4, ZNF562, ZNF766, ST8SIA1, DRC8, DOCK8-AS1, LRRC34, ZNF257, SERPINA10, POLR3K, ZNF527, PLEKHD1, CCDC127, CRIPTO, ZBTB3, HEMK1, SH2D3A, C9orf85, GOLGA8R, ZNF101, PRKN,
ZNF793, ZNF585A, FRRS1L, EIF1AD, UPB1, EFCAB12, ZNF525, C1orf167, SPIB, ARHGAP42P5, ZNF382, VTI1A, ZNF200, TUNAR, C5AR2, WDR12, PCDH11X, COA1, ZBP1, PDE6A, GSTO2, GYG2P1, PCDHGA6, ZNF426, XKR9,
RAD51D, RP11-809N15.3, HAMP, ZNF383, TUBD1, TYRO3, SLC26A8, KIF6, NUP42, SRARP, VENTX, CA5A, ZNF891, ZNF8, STRC, PINLYP, KCNT1, HINFP, LETM2, TYW5, SLC1A6, C2orf81, ARSG, CLDN19, ZNF528,
DACT3, C17orf75, MLANA, RASGRP3, CCL28, EIF4E, CDC20B, CEP57L1, KLHL7, TSPAN10, ELMOD3, ZKSCAN3, PKD1L2, ASB18, OR7E94P, XAGE1B, SLC19A4P, ZFP82, MITD1, FBXO48, ANKLE1, CFAP97D1, RP11-428G5.7, MYT1L, CCDC30,
RPS6KA5, MCF2L2, METTL8, SVOP, ZNF677, TPTE2P2, GREB1, AKIP1, ZNF493, AP1M1, SYT5, NME7, MTO1, TRPV3, ABRAXAS1, IGHVII-30-43, RP11-111M22.2, RAD51C, KCNJ14, CTD-2192J16.17, STEEP1, EHMT1, ZNF587B, DNAL1, ZNF736,
SLC36A2, GTPBP10, RP11-345J4.5, WDR83, SPC25, LIN28A, GFOD2, ZNF396, TMPRSS11BNL, IRGQ, BRCA1, RP11-484L7.2, WDR59, SLC13A5, RPL7L1, MMS22L, STKLD1, FAM221A, TAF8, CHRM5, ZNF519, CLNK, NPFFR1, ZNF549, ATP1A4,
GPALPP1, HLA-L, ATP6V0A2, GTF2H2, TBC1D27P, TCEANC2, SFXN2, ZNF19, ZNF225, PIAS2, PNLIPRP1, RP11-307A17.2, SYAP1, RP11-583F2.1, TIAM2, FAM182B, CDH8, ATCAY, DNAAF10, ICA1L, DPF2, ATP5PD, NPAP1P3, THAP6, NUDCD2,
SMIM8, SPATA33, ZNF169, NICN1, CCDC90B, ZNF670-ZNF695, XKR5, MRPL48, HRG, BCAS4, MIMS1, C2orf92, AARD, RP5-1000K24.2, PGBD4, CPSF2, RP1L1, TRMT5, ZSCAN22, ZNG1F, PSMB7, UBE2D4, HSD17B2, CRYBB2P1, FRG1HP

Transcription factor: ZNF85 (zinc finger protein 85)
